Organism: Homo sapiens
Source: ENCODE eCLIP, as collected in the RBP Gene Set Collection v1.0
Content: genes whose RNA carries reproducible eCLIP peaks of the protein in the named cell line

Bound RNAs (894):
ABCC1, ABHD17A, ABL1, ACACA, ACLY, ACO2, ACSF3, ACSM3, ACTB, ACTG1, ACTN1, ACTN4, ACTR1B, ACVR2B, ADAMTSL4, ADAR, ADARB1, ADD2, ADGRL1, ADIPOR1, AGAP3, AGBL5, AGO2, AGPAT1, AGRN,
AHCY, AHNAK, ALAS2, ALDH1A2, ALDOA, ALDOC, ALKBH5, ANK1, ANKRD11, ANKRD17, ANXA11, ANXA2, AP2A1, AP2B1, AP2M1, AP2S1, AP3D1, APH1A, APLP2, APOBEC3C, APRT, ARCN1, ARF1, ARHGAP35, ARHGDIA,
ARHGEF2, ARID3A, ARL2, ARL2-SNX15, ARMC6, ARPC1B, ARVCF, ASPNAT, ATAD3A, ATN1, ATP1A1, ATP5F1A, ATP5F1B, ATP5F1D, ATP5MC3, ATP5MF, ATP5MF-PTCD1, ATP6AP1, ATP6V0C, ATP6V1E1, ATP6V1F, ATXN2L, ATXN7L3, AXIN1, B4GALT2,
BAG6, BAZ2A, BBC3, BBLN, BCOR, BCR, BIRC5, BLOC1S5-TXNDC5, BLTP2, BOP1, BRD2, BRD4, BRI3, BRPF3, BSG, BTBD2, C12orf57, C22orf39, CABIN1, CAD, CALM3, CALU, CAPN1, CAPN15, CAPNS1,
CARHSP1, CASTOR2, CBFA2T3, CBX4, CCDC106, CCND3, CCNH, CCNI, CCT3, CCT7, CCT8, CDC34, CDC37, CDCA5, CDK2AP2, CDT1, CELSR2, CENPX, CERS2, CFL1, CHCHD3, CHD1L, CHD2, CHD4, CHLSN,
CHST11, CIC, CISH, CIZ1, CKB, CLIC1, CLPP, CLTC, CLUH, CMBL, CNN2, CNOT1, CNOT6, COMT, COPB1, COPE, COPG1, COPS6, CORO1B, COTL1, COX6B1, COX7A2L, COX8A, CPED1, CPSF1,
CREB1, CREBBP, CREG1, CRKL, CRTC2, CS, CSDE1, CSKMT, CSNK1D, CSNK1E, CSNK1G2, CSNK2A1, CSNK2B, CTBP1, CTCFL, CTDNEP1, CTDSP2, CTNNB1, CTSB, CTSD, CYBA, DAGLB, DAP, DAZAP1, DBNDD2,
DDB1, DDIT4, DDOST, DDX21, DDX41, DDX54, DGCR2, DGCR6L, DHCR24, DHCR7, DHX30, DLK1, DNAAF5, DNAJC5, DNAJC6, DNM2, DNMT1, DOT1L, DPH2, DPP7, DRD4, DVL1, DYNC1H1, E2F4, ECI1,
ECSIT, EDC4, EDEM1, EEF1A1, EEF1A2, EEF1D, EEF1G, EEF2, EFCAB10, EFTUD2, EGFL7, EHMT2, EIF1, EIF2D, EIF3B, EIF3D, EIF3G, EIF3H, EIF3I, EIF3L, EIF4B, EIF4EBP1, EIF4G1, EIF4H, EIF5B,
ELAVL1, ELK1, ELOB, ELOVL5, EMD, ENO1, EP400, EPHB4, EPN1, EPPK1, EPRS1, ERGIC3, ERP29, FADS1, FAF1, FAM117A, FAM120A, FAM178B, FAM209A, FAM20B, FAM3A, FAM78A, FARSA, FASN, FBH1,
FBL, FBRSL1, FBXW5, FDFT1, FERMT3, FGFR4, FKBP8, FLII, FLNA, FLNB, FLNC, FLOT1, FLOT2, FOXK1, FOXK2, FOXRED1, FSCN1, FTL, FURIN, G6PD, GALNT2, GALNT5, GAPDH, GAPDHP1, GARS1,
GATA2-AS1, GATAD2A, GCN1, GDF15, GET4, GFUS, GHITM, GLUL, GNAI2, GNAS, GNB1, GNB2, GOT2, GP1BB, GPBP1L1, GPI, GPS1, GRAMD1A, GRHPR, GRINA, GRK2, GSE1, GSR, GSTP1, GTF2F1,
GTF3C5, GTSF1, GUK1, GYPC, H1-2, H19, H2AC11, H2AC20, H2AC25, H2AC8, H2AX, H2AZ1, H2BC13, H2BC15, H2BC17, H2BC21, H2BC5, HADHA, HAPSTR1, HBG1, HBG2, HBM, HBZ, HCFC1, HDAC7,
HDGF, HDLBP, HIC2, HIRA, HK1, HMBOX1, HMG20B, HMGA1, HMGN2, HNRNPA1, HNRNPD, HNRNPF, HNRNPK, HNRNPL, HNRNPUL1, HOOK2, HOXB7, HOXB9, HPCAL1, HPS1, HSF1, HSP90AA1, HSP90AB1, HSP90AB2P, HSPA8,
HSPA9, HSPG2, HUWE1, HYOU1, IDH2, IER2, IFITM1, IFITM2, IGF2R, IL4I1, ILF3, ILRUN, IMPDH2, INSIG1, INTS1, IPO5, IPO7, IQSEC1, IRAK1, IRF2BP2, ISYNA1, ITPR3, JUND, JUP, KARS1,
KCNH2, KDELR2, KDM1A, KDM3B, KDM5C, KHSRP, KIAA1191, KIF21B, KLF16, KLHDC3, KLHL21, KMT2B, KMT2D, KPNB1, KRT10, KRT18, KRT19, KRT8, KXD1, LARP1, LASP1, LCP1, LDHA, LDHB, LIMS1,
LINC01610, LMNB2, LRP10, LRRC41, LRRC59, LRRC61, LSM4, LTBP4, LUC7L, LY6E, LYL1, LZTR1, LZTS2, MACF1, MACROD1, MAD2L2, MAF1, MAFG, MAMDC4, MAN2A2, MAN2B1, MAP2K2, MAP4, MARS1, MAST1,
MATR3, MAZ, MBD3, MCM2, MCM4, MCM5, MCM7, MCRIP2, MDH1, MDH2, MED13L, MED15, METRN, MEX3D, MFGE8, MFN2, MFSD2B, MGAT1, MIF, MIR17HG, MIR3667HG, MIR6797, MIR6885, MIR7106, MKI67,
MKNK2, MLLT1, MLST8, MLXIP, MPP1, MPST, MPZL1, MRC2, MRGBP, MRPL10, MRPL12, MRPL37, MRPS2, MRPS6, MSN, MTA1, MTCL1, MTHFR, MTOR, MTSS2, MYBL2, MYC, MYH9, MYL6B, MYO18A,
MZT2B, NADK, NAT14, NBAS, NCAPD2, NCOR2, NDUFB11, NDUFS7, NDUFV1, NEAT1, NEU1, NFE2, NFIC, NHSL3, NIBAN2, NLE1, NME1-NME2, NME2, NOB1, NOC2L, NOP53, NORAD, NOTCH1, NPIPA6, NPRL3,
NR4A2, NSA2, NSD2, NSMF, NUCB1, NUMA1, NUP205, NUP210, NUP62, NUP98, OAZ1, OPLAH, ORC1, OSBP2, OTUD5, P4HB, PABPC1, PABPC4, PANX2, PBX2, PCBP1, PCBP2, PCBP2-OT1, PCSK9, PDIA4,
PDLIM1, PDXK, PEDS1-UBE2V1, PFDN5, PFKL, PGAM5, PGAP6, PGD, PGLS, PHB2, PHF1, PHGDH, PI4KA, PI4KAP1, PICALM, PIEZO1, PIGS, PIH1D1, PIM3, PIP4K2A, PITX1, PKD1, PKD1P1, PKLR, PKN1,
PKP3, PKP4, PLCD1, PLCXD1, PLD3, PLEC, PLEKHM2, PLK1, PLOD1, PLXNA1, PLXND1, PNPLA2, POFUT2, POLD1, POLD2, POLE3, POLR2A, POLR2E, POLR2J, POLRMT, POM121, POP7, POR, PPDPF, PPM1F,
PPM1G, PPP1CC, PPP1R12A, PPP1R14B, PPP1R15A, PPP2R1A, PPP2R5C, PPP2R5D, PPP6R1, PRDX2, PRDX5, PRDX6, PRKAB1, PRKCB, PRKCSH, PRKDC, PRPF8, PRRC2A, PRRC2B, PRRC2C, PRSS21, PSMA7, PSMB2, PSMB4, PSMD3,
PTBP1, PTCD1, PTDSS1, PTEN, PTMA, PTOV1, PTPRA, PUF60, PYCR1, PYCR2, QARS1, QPRT, R3HDM4, RAB5IF, RABGGTB, RABL6, RAC3, RACK1, RAD21, RAD23A, RANGAP1, RAP1GAP, RAPGEF1, RASSF1, RAVER1,
RBM15, RCC1, RCC1L, RCC2, REEP6, REPIN1, RHOC, RNF10, RNF157, RNF187, RNF213, RNF40, RNH1, RNPEP, RPL10, RPL12, RPL12P42, RPL13, RPL13A, RPL15, RPL18, RPL18A, RPL18AP3, RPL19, RPL27,
RPL27A, RPL29, RPL32, RPL34, RPL35, RPL35A, RPL36, RPL39, RPL4, RPL8, RPL9, RPLP0, RPLP0P6, RPLP1, RPLP2, RPN1, RPS11, RPS14, RPS15, RPS16, RPS18, RPS19, RPS2, RPS28, RPS2P5,
RPS3, RPS3A, RPS4X, RPS5, RPS6KC1, RPS7, RPS9, RREB1, RRM2, RSKR, RSL24D1, RSRC2, RTF2, RUVBL2, RXRA, SACK1A, SAE1, SAMD1, SAMD4B, SBF1, SBNO2, SCAF1, SCAP, SCD, SDC3,
SEC13, SEC24C, SEC61A1, SEMA4C, SEPTIN5, SEPTIN8, SEPTIN9, SERPINH1, SF1, SF3A1, SF3A2, SF3B2, SF3B3, SF3B5, SFPQ, SGTA, SH2B3, SHMT2, SIAH2, SINHCAF, SIPA1, SIRT7, SKI, SLC12A4, SLC1A5,
SLC25A1, SLC25A23, SLC25A3, SLC25A39, SLC25A5, SLC25A6, SLC2A1, SLC2A3, SLC38A2, SLC3A2, SLC4A2, SLC5A3, SLC6A8, SLC7A1, SLC7A5, SMAD6, SMARCA4, SMC1A, SMCHD1, SMG5, SMYD3, SND1, SNHG3, SNHG32, SNORD3B-1,
SNRNP200, SNRPA, SNRPD2, SNU13, SON, SORT1, SPATC1L, SPEN, SPN, SPTB, SRCAP, SREBF2, SRM, SRPK1, SRPRA, SRRM2, SRSF1, SSBP3, SSR2, SSR4, SSRP1, ST3GAL2, STAT3, STAT5A, STIM1,
STIP1, STK11, STK40, STOML2, STRN4, STT3A, STXBP2, SUGP2, SUN1, SYMPK, SYS1-DBNDD2, TAGLN2, TAL1, TAOK2, TBPL1, TBX1, TCF3, TCOF1, TECR, TEX22, TEX261, TFE3, TFRC, TGFB1, TGFBR3,
TGIF2-RAB5IF, TGM2, TIMP1, TK1, TKT, TLE3, TLE5, TLN1, TMC6, TMED10, TMEM147, TMEM158, TMEM184B, TMEM9, TNK2, TNKS, TNPO3, TOMM20, TOP1MT, TPGS2, TPI1, TPT1, TPTEP2-CSNK1E, TRAF4, TRAF7,
TRAK1, TRAP1, TRIB3, TRIM27, TRIM28, TRRAP, TSC2, TTLL12, TUBA1B, TUBA1C, TUBB, TUFM, TXNDC5, TXNRD1, TYK2, TYMS, TYRO3, UBA1, UBA52, UBAC1, UBB, UBC, UBE2L3, UBE2M, UBE2O,
UBE2V1, UBL4A, UBR4, UBXN6, UCP2, UNC13D, UNKL, UPF1, UQCRC1, UQCRC2, UQCRH, USF2, USP39, VARS1, VAT1, VIM, VPS26B, VPS4A, VPS51, WARS1, WASF2, WDR45B, WDTC1, WNK1, XAB2,
XPO6, XRCC5, YARS1, YBX1, YBX1P10, YBX1P2, YBX3, YIF1B, YIPF2, ZBED10P, ZC3H7B, ZDHHC3, ZFP36L2, ZFPM1, ZKSCAN1, ZNF496, ZNF581, ZNF775, ZNF787

RNA-binding protein and cell line: METAP2 K562
